# Nuclear MIS12/MIND complex

Organism: Homo sapiens
Source: Enrichr library Jensen COMPARTMENTS
Set type: proteins located in a subcellular compartment
Resource: http://compartments.jensenlab.org/

Genes (85):
ATP5F1E, BBS7, CDC6, PTPRU, NMUR2, SLC38A5, NLRP2, ODF2, PDGFB, MT-TH, ANK1, BMERB1, PDE9A, PNPT1, DSN1, KIF11, RPL12, WASF2, VARS2, PRPF40A, ATP5IF1, RPL35, GPN1, PFAS, ATP11A,
NUBP1, RPLP0, MPZ, KATNAL2, WASF1, STX8, QARS, PSPH, CCP110, EPHA3, SNCAIP, RAD51, RPS9, ERICD, MT-TD, PARG, KCTD5, GRPEL1, ATP9B, CRPPA, UBASH3B, PGK1, FKBP2, RPL19, C9orf72,
POLA1, RPL5, BAG6, QDPR, CENPS, CBY1, SETD2, BMX, SPC24, GNA15, PPP1R8, MT-TT, GNA11, IFT81, WDTC1, GET3, CENPC, NPPA, EMSY, EBF1, RAB8A, MGAM, SACS, NUBP2, ORC1,
TFPI, EPRS1, CENPK, UBC, ARPP21, MIS12, NUF2, CENPH, CDV3, CEP290
